vacuolar lumen
Homo sapiens, Harmonizome dataset COMPARTMENTS Curated Protein Localization Evidence Scores

The volume enclosed within the vacuolar membrane. (Gene Ontology, GO_0005775)

Set type: cellular component
Association: protein-cellular component associations by integrating evidence from manual literature curation
Measurement: association by literature curation

Genes (77):
ACP2 RNASET2 NEU4 NEU1 PDGFRB CD1E DAPK2 FASLG CD74 ARSA CUBN LUM VCAN IDUA TPP1 SDC4 SDC3 SDC2 SDC1 GALC ARSB HEXA HEXB BGN HPSE
GM2A BCAN FMOD GC IDS GLA GUSB NCAN TXNDC5 PRELP HYAL1 OGN NAGLU TCN2 SMPD1 CTSF CTSD CTSB CTSA CTSL CTSK DEFA1B IFI30 DCN GPC6
GPC5 GPC4 GPC3 GPC2 GPC1 LGMN CTSS CTSV GNS SGSH ACAN ASAH1 AGRN CBLIF CSPG5 CSPG4 OMD GLB1 KERA PSAP HSPG2 GALNS DEFA1 DEFA3 GBA1
SCARB2 CLN5
